PF-04457845
Homo sapiens, Probes & Drugs

Targets (12):
- FAAH (fatty acid amide hydrolase): inhibitor; covalent; biochemical pActivity 8.14; cellular pActivity 8.49; drug target
- HTR2C (5-hydroxytryptamine receptor 2C): biochemical pActivity 5.78
- HTR2B (5-hydroxytryptamine receptor 2B): biochemical pActivity 5.87
- CNR1 (cannabinoid receptor 1): biochemical pActivity 4.85
- TMEM97 (transmembrane protein 97): biochemical pActivity 6.36
- CNR2 (cannabinoid receptor 2): biochemical pActivity 5.29
- GABRA1 (gamma-aminobutyric acid type A receptor subunit alpha1): biochemical pActivity 5.94
- CYP3A4 (cytochrome P450 family 3 subfamily A member 4): biochemical pActivity 4.52
- SIGMAR1 (sigma receptor chaperone 1): biochemical pActivity 6.33
- HTR2A (5-hydroxytryptamine receptor 2A): biochemical pActivity 6.2
- CYP2D6 (cytochrome P450 family 2 subfamily D member 6 (gene/pseudogene)): biochemical pActivity 4.84
- ADRA2C (adrenoceptor alpha 2C): biochemical pActivity 6.22
